Set: PMC2683667__F4
Species: Homo sapiens
Database: Harmonizome dataset PFOCR Pathway Figure Associations 2023
Description: Induction of IFN-signaling pathways in HCV-infected uPA-SCID mice (A) and patients (B) (Pathway Figure Optical Character Recognition, )
Study: PMC2683667
Link: https://pfocr.wikipathways.org/figures/PMC2683667__F4.html
Set type: pathway

Genes (12):
F7, IFNGR1, IFNGR2, IRF1, IRF3, IRF7, IRF9, JAK1, JAK2, STAT1, STAT2, TYK2
